# TG(18:3(9Z,12Z,15Z)/18:1(9Z)/18:3(9Z,12Z,15Z))[iso3]

Organism: Homo sapiens
Source: Harmonizome dataset HMDB Metabolites of Enzymes
Set type: metabolite
Association: protein-metabolite associations by manual literature curation
Measurement: association by literature curation

Genes (26):
APOC2, CEL, CES1, DGAT1, DGAT2, GPAT3, LIPC, LIPE, LIPF, LIPG, LPL, MGLL, MOGAT1, MOGAT2, MOGAT3, MTTP, P4HB, PLB1, PLIN4, PNLIP, PNLIPRP1, PNLIPRP2, PNLIPRP3, PNPLA2, PNPLA3,
PNPLA4

Link: http://www.hmdb.ca/metabolites/HMDB10503
